microRNA set: negative regulation of glucose import (GO:0046325)
Species: Homo sapiens
Database: miEAA, GO Annotations indirect mature

microRNAs (179):
hsa-let-7b-5p, hsa-let-7c-5p, hsa-miR-103a-3p, hsa-miR-106a-5p, hsa-miR-106b-5p, hsa-miR-107, hsa-miR-1184, hsa-miR-1205, hsa-miR-122-5p, hsa-miR-1224-3p, hsa-miR-1225-3p, hsa-miR-1229-5p, hsa-miR-124-3p, hsa-miR-1245a, hsa-miR-1253, hsa-miR-1295b-5p, hsa-miR-1306-5p, hsa-miR-130a-3p, hsa-miR-130b-3p, hsa-miR-136-5p, hsa-miR-1468-3p, hsa-miR-149-5p, hsa-miR-155-5p, hsa-miR-17-3p, hsa-miR-17-5p,
hsa-miR-184, hsa-miR-1912-3p, hsa-miR-197-5p, hsa-miR-199b-5p, hsa-miR-19a-3p, hsa-miR-19b-3p, hsa-miR-208a-3p, hsa-miR-208b-3p, hsa-miR-20a-5p, hsa-miR-20b-5p, hsa-miR-212-3p, hsa-miR-221-3p, hsa-miR-221-5p, hsa-miR-222-3p, hsa-miR-298, hsa-miR-301a-3p, hsa-miR-301b-3p, hsa-miR-302a-3p, hsa-miR-302b-3p, hsa-miR-302c-3p, hsa-miR-302d-3p, hsa-miR-302e, hsa-miR-3064-3p, hsa-miR-3132, hsa-miR-3156-5p,
hsa-miR-3157-3p, hsa-miR-3158-5p, hsa-miR-3184-5p, hsa-miR-3194-3p, hsa-miR-335-5p, hsa-miR-346, hsa-miR-34a-5p, hsa-miR-3609, hsa-miR-3613-3p, hsa-miR-3651, hsa-miR-3658, hsa-miR-3666, hsa-miR-3667-3p, hsa-miR-3677-5p, hsa-miR-3679-3p, hsa-miR-3692-5p, hsa-miR-372-3p, hsa-miR-373-3p, hsa-miR-375-3p, hsa-miR-377-5p, hsa-miR-3938, hsa-miR-3940-5p, hsa-miR-3943, hsa-miR-3974, hsa-miR-423-5p,
hsa-miR-4252, hsa-miR-4288, hsa-miR-4295, hsa-miR-4300, hsa-miR-4311, hsa-miR-4323, hsa-miR-433-5p, hsa-miR-4433a-3p, hsa-miR-4433b-3p, hsa-miR-4435, hsa-miR-4477a, hsa-miR-448, hsa-miR-4507, hsa-miR-4519, hsa-miR-454-3p, hsa-miR-4678, hsa-miR-4683, hsa-miR-4688, hsa-miR-4691-5p, hsa-miR-4715-3p, hsa-miR-4738-3p, hsa-miR-4749-3p, hsa-miR-4768-3p, hsa-miR-4786-5p, hsa-miR-4793-3p,
hsa-miR-4793-5p, hsa-miR-4794, hsa-miR-4796-3p, hsa-miR-4804-5p, hsa-miR-486-3p, hsa-miR-493-3p, hsa-miR-499a-5p, hsa-miR-5009-3p, hsa-miR-504-3p, hsa-miR-508-5p, hsa-miR-5193, hsa-miR-519a-3p, hsa-miR-519b-3p, hsa-miR-519c-3p, hsa-miR-519d-3p, hsa-miR-520a-3p, hsa-miR-520b-3p, hsa-miR-520c-3p, hsa-miR-520d-3p, hsa-miR-520e-3p, hsa-miR-526b-3p, hsa-miR-541-3p, hsa-miR-548ah-5p, hsa-miR-548aj-5p, hsa-miR-548aw,
hsa-miR-548az-5p, hsa-miR-548f-5p, hsa-miR-548g-5p, hsa-miR-548t-5p, hsa-miR-548x-5p, hsa-miR-551a, hsa-miR-551b-3p, hsa-miR-558, hsa-miR-5591-5p, hsa-miR-5691, hsa-miR-5693, hsa-miR-570-3p, hsa-miR-6071, hsa-miR-632, hsa-miR-6502-3p, hsa-miR-6512-3p, hsa-miR-654-5p, hsa-miR-656-5p, hsa-miR-660-3p, hsa-miR-664a-5p, hsa-miR-6716-3p, hsa-miR-6720-5p, hsa-miR-6721-5p, hsa-miR-6726-5p, hsa-miR-6728-3p,
hsa-miR-6743-5p, hsa-miR-6749-3p, hsa-miR-6769a-3p, hsa-miR-6769a-5p, hsa-miR-6769b-5p, hsa-miR-6771-3p, hsa-miR-6792-3p, hsa-miR-6793-5p, hsa-miR-6805-3p, hsa-miR-6807-5p, hsa-miR-6840-5p, hsa-miR-6849-3p, hsa-miR-6886-3p, hsa-miR-6888-5p, hsa-miR-7161-3p, hsa-miR-744-5p, hsa-miR-766-3p, hsa-miR-7703, hsa-miR-7856-5p, hsa-miR-8073, hsa-miR-8079, hsa-miR-874-3p, hsa-miR-877-3p, hsa-miR-877-5p, hsa-miR-920,
hsa-miR-92a-2-5p, hsa-miR-93-3p, hsa-miR-93-5p, hsa-miR-938
